Organism: Homo sapiens
Source: miEAA, NPInter mature

microRNAs (9):
- hsa-miR-143-3p
- hsa-miR-185-3p
- hsa-miR-4306
- hsa-miR-4644
- hsa-miR-4770
- hsa-miR-485-3p
- hsa-miR-6088
- hsa-miR-6884-5p
- hsa-miR-7-2-3p

microRNA set: NONHSAG026207
